U12 snRNA binding
Xenopus tropicalis, Gene Ontology annotations

Binding to a U12 small nuclear RNA (U12 snRNA).

Identifier: GO:0030626
Parent terms: is a snRNA binding
Aspect: molecular function
Evidence codes: IBA biological aspect of ancestor

Genes annotated directly (1):
- rnpc3 (RNA binding region (RNP1, RRM) containing 3): enables, IBA
